Organism: Rattus norvegicus
Source: Gene Ontology annotations
Aspect: molecular function
Evidence codes: IBA biological aspect of ancestor; ISO sequence orthology

Genes annotated directly (1):
- Il4r: enables, IBA; ISO

GO term: interleukin-4 receptor activity
Combining with interleukin-4 and transmitting the signal from one side of the membrane to the other to initiate a change in cell activity.
Identifier: GO:0004913
Synonyms: IL-4 receptor activity; IL-4R
Parent terms: is a cytokine receptor activity
